Gene set: arid4a
Organism: Homo sapiens
Source: Harmonizome dataset GeneRIF Biological Term Annotations
Set type: biological term
Association: gene-biological term associations from literature-supported statements describing functions of genes
Measurement: association by literature curation
AT rich interactive domain 4A (RBP1-like). The protein encoded by this gene is a ubiquitously expressed nuclear protein. It binds directly, with several other proteins, to retinoblastoma protein (pRB) which regulates cell proliferation. pRB represses transcription by recruiting the encoded protein. This protein, in turn, serves as a bridging molecule to recruit HDACs and, in addition, provides a second HDAC-independent repression function. The encoded protein possesses transcriptional repression activity. Multiple alternatively spliced transcripts have been observed for this gene, although not all transcript variants have been fully described. [provided by RefSeq, Jul 2008] (NCBI Entrez Gene Database, 5926)

Genes (3):
ARID4A, CCL5, MIR302A
